plasma kallikrein-kinin cascade
Sus scrofa, Gene Ontology annotations

A series of reactions that takes place outside the cell occurring in response to tissue damage and initiated within blood plasma by the action of activated Factor XII (Hageman Factor) on prekallikrein to convert it to plasma kallikrein, and the subsequent reaction of plasma kallikrein with high molecular weight kininogen. The ultimate product of the plasma kallikrein-kinin cascade is bradykinin, an agent known to induce smooth muscle contraction, vasoconstriction, and increased vascular permeability.

Identifier: GO:0002353
Parent terms: is a kinin cascade
Child terms with annotated genes: Factor XII activation (1)
Aspect: biological process
Evidence codes: IEA electronic annotation

Genes annotated directly (1):
- F12 (coagulation factor XII): involved in, IEA
